Organism: Danio rerio
Source: FishEnrichr library GO Biological Process 2018
Set type: genes annotated to a Gene Ontology biological process

Genes (25):
kat7b, meaf6, ruvbl1, elp4, naa50, pole4, taf9, myod1, kansl3, brca2, tada1, hat1, dmap1, sgf29, mrgbp, kat6a, kat6b, ruvbl2, kat7a, taf12, taf6l, kat2a, pole3, tada3l, morf4l1

Gene list: histone acetylation (GO:0016573)
